Organism: Homo sapiens
Source: miEAA, GO Annotations indirect mature

microRNAs (638):
hsa-miR-4440, hsa-miR-7159-5p, hsa-miR-301a-3p, hsa-miR-4782-5p, hsa-miR-181c-5p, hsa-miR-877-5p, hsa-miR-8485, hsa-miR-4710, hsa-miR-302f, hsa-miR-16-5p, hsa-miR-4441, hsa-miR-146a-5p, hsa-miR-5003-5p, hsa-miR-30e-5p, hsa-miR-320a-3p, hsa-let-7c-5p, hsa-miR-520d-3p, hsa-miR-1180-3p, hsa-miR-6826-3p, hsa-miR-1252-5p, hsa-miR-331-3p, hsa-miR-383-3p, hsa-miR-610, hsa-miR-129-5p, hsa-miR-8082,
hsa-miR-7845-5p, hsa-miR-95-5p, hsa-miR-4802-5p, hsa-miR-6863, hsa-miR-1224-5p, hsa-miR-1260b, hsa-let-7i-5p, hsa-miR-216b-3p, hsa-miR-4797-5p, hsa-miR-7109-5p, hsa-miR-656-3p, hsa-miR-1305, hsa-miR-4270, hsa-miR-196a-5p, hsa-miR-8055, hsa-miR-106b-5p, hsa-miR-3157-5p, hsa-miR-6515-3p, hsa-miR-519b-3p, hsa-miR-1237-3p, hsa-miR-133a-5p, hsa-miR-23c, hsa-miR-330-5p, hsa-miR-19a-3p, hsa-miR-1301-3p,
hsa-miR-5571-5p, hsa-miR-663b, hsa-miR-4739, hsa-miR-23b-3p, hsa-miR-138-1-3p, hsa-miR-744-5p, hsa-miR-2113, hsa-miR-3160-5p, hsa-miR-4659a-3p, hsa-miR-511-3p, hsa-miR-497-5p, hsa-miR-6837-3p, hsa-miR-188-5p, hsa-miR-654-3p, hsa-miR-6083, hsa-miR-29a-3p, hsa-miR-18a-5p, hsa-miR-302d-5p, hsa-miR-3606-3p, hsa-miR-4467, hsa-miR-3116, hsa-miR-202-5p, hsa-miR-378b, hsa-miR-1263, hsa-miR-6841-3p,
hsa-miR-502-5p, hsa-miR-4672, hsa-miR-5582-3p, hsa-miR-335-5p, hsa-miR-3671, hsa-miR-30d-5p, hsa-miR-200a-3p, hsa-miR-5699-3p, hsa-miR-615-3p, hsa-miR-6858-5p, hsa-miR-382-5p, hsa-miR-4502, hsa-miR-548a-3p, hsa-miR-6770-5p, hsa-miR-324-3p, hsa-miR-6751-3p, hsa-miR-23a-3p, hsa-miR-649, hsa-miR-6731-3p, hsa-miR-4758-3p, hsa-miR-502-3p, hsa-miR-6798-5p, hsa-miR-1-3p, hsa-miR-215-5p, hsa-miR-454-3p,
hsa-miR-3613-3p, hsa-miR-373-3p, hsa-miR-382-3p, hsa-miR-378i, hsa-miR-5787, hsa-miR-8063, hsa-miR-513a-3p, hsa-miR-6765-3p, hsa-miR-4753-3p, hsa-miR-425-5p, hsa-miR-4700-3p, hsa-miR-7106-5p, hsa-miR-137-3p, hsa-miR-548ah-5p, hsa-miR-661, hsa-miR-145-3p, hsa-miR-301b-5p, hsa-miR-191-5p, hsa-miR-6838-5p, hsa-miR-335-3p, hsa-miR-6776-3p, hsa-miR-186-5p, hsa-miR-5683, hsa-miR-6854-3p, hsa-miR-6731-5p,
hsa-miR-6839-5p, hsa-miR-181d-5p, hsa-miR-505-5p, hsa-miR-424-5p, hsa-miR-520b-3p, hsa-miR-4500, hsa-miR-494-5p, hsa-miR-7705, hsa-miR-6795-3p, hsa-miR-5692b, hsa-miR-4644, hsa-miR-519e-5p, hsa-miR-5195-3p, hsa-miR-27a-5p, hsa-miR-1294, hsa-miR-579-3p, hsa-miR-607, hsa-miR-5192, hsa-miR-6730-3p, hsa-miR-379-3p, hsa-miR-3915, hsa-miR-1468-3p, hsa-miR-219a-5p, hsa-miR-495-3p, hsa-miR-29c-3p,
hsa-miR-6073, hsa-miR-7152-5p, hsa-miR-548g-5p, hsa-miR-3174, hsa-miR-6807-5p, hsa-miR-6755-3p, hsa-miR-5011-5p, hsa-miR-423-5p, hsa-miR-516b-3p, hsa-miR-708-5p, hsa-miR-323b-5p, hsa-miR-548f-5p, hsa-miR-6754-5p, hsa-miR-185-3p, hsa-miR-6504-3p, hsa-miR-340-5p, hsa-miR-130b-3p, hsa-miR-149-5p, hsa-miR-548ar-3p, hsa-miR-6831-5p, hsa-miR-5006-5p, hsa-miR-20a-5p, hsa-miR-143-5p, hsa-miR-101-3p, hsa-miR-5693,
hsa-miR-4516, hsa-miR-1304-3p, hsa-miR-7852-3p, hsa-miR-4796-3p, hsa-miR-195-5p, hsa-miR-646, hsa-miR-4503, hsa-miR-3191-5p, hsa-miR-5697, hsa-miR-6828-5p, hsa-miR-199b-5p, hsa-miR-1267, hsa-miR-378a-3p, hsa-miR-4295, hsa-miR-421, hsa-miR-379-5p, hsa-miR-4691-3p, hsa-miR-4325, hsa-miR-4638-3p, hsa-miR-1178-3p, hsa-let-7d-5p, hsa-miR-297, hsa-miR-1271-3p, hsa-miR-5000-3p, hsa-miR-3169,
hsa-miR-6785-5p, hsa-miR-198, hsa-miR-422a, hsa-miR-216b-5p, hsa-let-7g-5p, hsa-miR-27b-3p, hsa-miR-410-5p, hsa-miR-4757-3p, hsa-miR-6883-5p, hsa-miR-1306-5p, hsa-miR-3163, hsa-miR-548p, hsa-miR-4512, hsa-miR-4262, hsa-miR-4496, hsa-miR-548l, hsa-miR-100-5p, hsa-miR-7977, hsa-miR-520e-3p, hsa-miR-1915-5p, hsa-miR-505-3p, hsa-miR-4794, hsa-miR-219b-3p, hsa-miR-378d, hsa-miR-641,
hsa-miR-6130, hsa-miR-5196-3p, hsa-miR-4742-3p, hsa-miR-2115-5p, hsa-miR-181a-5p, hsa-miR-99a-5p, hsa-miR-3977, hsa-miR-6504-5p, hsa-miR-1200, hsa-miR-1283, hsa-miR-1323, hsa-miR-6081, hsa-miR-19b-3p, hsa-miR-5706, hsa-miR-6772-3p, hsa-miR-6867-5p, hsa-miR-3927-3p, hsa-miR-4728-5p, hsa-miR-921, hsa-miR-7843-3p, hsa-miR-651-5p, hsa-miR-6873-3p, hsa-miR-130a-5p, hsa-miR-4999-3p, hsa-miR-130b-5p,
hsa-miR-5680, hsa-miR-4781-5p, hsa-miR-374b-5p, hsa-miR-380-3p, hsa-miR-501-3p, hsa-miR-106a-5p, hsa-miR-4768-3p, hsa-miR-629-5p, hsa-miR-541-5p, hsa-miR-33a-3p, hsa-miR-7855-5p, hsa-miR-664a-5p, hsa-miR-875-5p, hsa-miR-3189-5p, hsa-miR-543, hsa-miR-519d-5p, hsa-miR-542-3p, hsa-miR-519d-3p, hsa-miR-409-3p, hsa-miR-3125, hsa-miR-4524b-5p, hsa-miR-4756-5p, hsa-miR-7-1-3p, hsa-miR-362-3p, hsa-miR-1228-3p,
hsa-miR-7111-5p, hsa-miR-4436a, hsa-miR-3064-5p, hsa-miR-6847-5p, hsa-miR-8085, hsa-miR-122-5p, hsa-miR-548aw, hsa-miR-197-3p, hsa-miR-30b-5p, hsa-miR-629-3p, hsa-miR-6823-3p, hsa-miR-125a-5p, hsa-miR-6864-3p, hsa-miR-6501-5p, hsa-miR-3934-3p, hsa-miR-192-3p, hsa-miR-302a-3p, hsa-miR-4646-3p, hsa-miR-8083, hsa-miR-503-5p, hsa-miR-3126-5p, hsa-miR-3941, hsa-miR-152-3p, hsa-miR-199a-5p, hsa-miR-6797-5p,
hsa-miR-3646, hsa-miR-4282, hsa-miR-154-5p, hsa-miR-6817-3p, hsa-miR-1277-5p, hsa-miR-1297, hsa-miR-4272, hsa-miR-3609, hsa-miR-8066, hsa-miR-6781-3p, hsa-miR-192-5p, hsa-miR-513c-3p, hsa-miR-491-5p, hsa-miR-7162-5p, hsa-miR-1304-5p, hsa-miR-548ah-3p, hsa-miR-4421, hsa-miR-6764-3p, hsa-miR-455-5p, hsa-miR-146b-5p, hsa-miR-3200-5p, hsa-miR-25-3p, hsa-miR-3616-3p, hsa-miR-3173-3p, hsa-miR-6887-3p,
hsa-miR-378a-5p, hsa-miR-6760-5p, hsa-miR-363-3p, hsa-miR-4723-5p, hsa-miR-8067, hsa-miR-378c, hsa-miR-4311, hsa-miR-4659b-3p, hsa-miR-186-3p, hsa-miR-4768-5p, hsa-miR-3672, hsa-miR-3115, hsa-miR-15b-5p, hsa-miR-27a-3p, hsa-miR-92b-3p, hsa-miR-744-3p, hsa-miR-520a-3p, hsa-miR-569, hsa-miR-410-3p, hsa-miR-367-5p, hsa-miR-133a-3p, hsa-miR-6754-3p, hsa-miR-4689, hsa-miR-5703, hsa-miR-518c-5p,
hsa-miR-3134, hsa-miR-338-3p, hsa-miR-4505, hsa-miR-4434, hsa-miR-24-3p, hsa-miR-511-5p, hsa-miR-365a-3p, hsa-miR-519c-3p, hsa-miR-4438, hsa-miR-3074-5p, hsa-miR-340-3p, hsa-miR-3184-5p, hsa-miR-5698, hsa-miR-548c-3p, hsa-miR-93-5p, hsa-miR-96-5p, hsa-miR-4639-3p, hsa-miR-6839-3p, hsa-miR-1915-3p, hsa-miR-412-3p, hsa-miR-10b-5p, hsa-miR-6809-3p, hsa-miR-326, hsa-miR-548n, hsa-miR-223-5p,
hsa-miR-484, hsa-miR-1224-3p, hsa-miR-596, hsa-miR-143-3p, hsa-miR-2114-3p, hsa-miR-3611, hsa-miR-206, hsa-miR-4316, hsa-miR-5580-5p, hsa-miR-6888-5p, hsa-miR-665, hsa-miR-128-3p, hsa-miR-548x-3p, hsa-miR-581, hsa-miR-4284, hsa-miR-548aq-3p, hsa-miR-4304, hsa-miR-203a-5p, hsa-miR-6513-3p, hsa-miR-16-1-3p, hsa-miR-890, hsa-miR-6824-3p, hsa-miR-6748-3p, hsa-miR-6770-3p, hsa-miR-6890-3p,
hsa-miR-455-3p, hsa-miR-378f, hsa-miR-548az-3p, hsa-miR-17-5p, hsa-let-7f-5p, hsa-miR-935, hsa-miR-3664-5p, hsa-miR-625-3p, hsa-miR-6866-3p, hsa-miR-549a-3p, hsa-miR-1227-3p, hsa-miR-3150b-3p, hsa-miR-149-3p, hsa-miR-6825-5p, hsa-miR-1249-5p, hsa-miR-885-5p, hsa-miR-34a-5p, hsa-miR-302c-3p, hsa-miR-655-5p, hsa-miR-30a-5p, hsa-miR-98-5p, hsa-miR-218-5p, hsa-miR-4668-3p, hsa-miR-4784, hsa-miR-5695,
hsa-miR-542-5p, hsa-miR-1252-3p, hsa-miR-6764-5p, hsa-miR-4506, hsa-miR-22-3p, hsa-miR-877-3p, hsa-miR-4427, hsa-miR-4520-5p, hsa-miR-6851-5p, hsa-miR-4521, hsa-miR-519a-3p, hsa-miR-8068, hsa-miR-26b-5p, hsa-miR-1248, hsa-miR-124-3p, hsa-miR-8064, hsa-miR-4668-5p, hsa-miR-6778-3p, hsa-miR-3177-5p, hsa-miR-653-3p, hsa-miR-4428, hsa-miR-6127, hsa-miR-378e, hsa-let-7b-5p, hsa-miR-6859-5p,
hsa-miR-548f-3p, hsa-miR-6877-3p, hsa-miR-6505-5p, hsa-miR-6503-3p, hsa-miR-603, hsa-miR-637, hsa-miR-624-3p, hsa-miR-155-5p, hsa-miR-7110-3p, hsa-miR-496, hsa-miR-5692a, hsa-miR-2861, hsa-miR-4486, hsa-miR-6882-5p, hsa-miR-4303, hsa-miR-193b-3p, hsa-miR-6768-5p, hsa-miR-4680-3p, hsa-miR-32-5p, hsa-miR-4275, hsa-let-7a-3p, hsa-miR-4524a-3p, hsa-miR-545-5p, hsa-miR-5186, hsa-miR-211-5p,
hsa-miR-6870-5p, hsa-miR-5585-5p, hsa-miR-1199-5p, hsa-miR-526b-3p, hsa-miR-29b-3p, hsa-miR-6842-3p, hsa-miR-548x-5p, hsa-miR-369-3p, hsa-miR-516a-3p, hsa-miR-548am-3p, hsa-miR-4534, hsa-miR-548at-5p, hsa-miR-4653-5p, hsa-miR-145-5p, hsa-miR-302d-3p, hsa-miR-5010-3p, hsa-miR-302b-3p, hsa-miR-182-5p, hsa-miR-4458, hsa-miR-365b-3p, hsa-miR-5187-3p, hsa-miR-202-3p, hsa-miR-126-3p, hsa-miR-6715b-3p, hsa-miR-6744-5p,
hsa-miR-130a-3p, hsa-miR-2276-5p, hsa-miR-4716-3p, hsa-miR-4515, hsa-miR-221-3p, hsa-miR-196b-5p, hsa-miR-1236-3p, hsa-miR-4793-5p, hsa-miR-6868-3p, hsa-miR-184, hsa-miR-133b, hsa-miR-199a-3p, hsa-miR-4495, hsa-miR-1244, hsa-miR-6129, hsa-miR-567, hsa-miR-3529-5p, hsa-miR-4510, hsa-miR-301b-3p, hsa-miR-301a-5p, hsa-miR-374a-5p, hsa-miR-3976, hsa-miR-4430, hsa-miR-6826-5p, hsa-miR-2392,
hsa-miR-660-3p, hsa-miR-6508-5p, hsa-miR-574-3p, hsa-miR-302e, hsa-miR-6794-3p, hsa-miR-4524a-5p, hsa-miR-548j-3p, hsa-miR-550a-3-5p, hsa-miR-125b-5p, hsa-miR-451a, hsa-miR-302b-5p, hsa-miR-6840-3p, hsa-let-7c-3p, hsa-miR-6833-3p, hsa-miR-7-5p, hsa-miR-1255b-5p, hsa-miR-548e-3p, hsa-miR-342-3p, hsa-miR-132-3p, hsa-miR-26a-5p, hsa-miR-4709-3p, hsa-miR-367-3p, hsa-miR-6830-3p, hsa-miR-6875-3p, hsa-miR-1321,
hsa-miR-6819-3p, hsa-miR-7844-5p, hsa-miR-1257, hsa-miR-372-3p, hsa-let-7a-5p, hsa-miR-4433b-5p, hsa-miR-3652, hsa-miR-6827-3p, hsa-miR-765, hsa-miR-3622b-5p, hsa-miR-3921, hsa-miR-1185-5p, hsa-miR-3916, hsa-miR-329-3p, hsa-miR-135a-5p, hsa-miR-3689d, hsa-miR-548o-3p, hsa-miR-92a-3p, hsa-miR-3666, hsa-miR-6873-5p, hsa-miR-6895-3p, hsa-miR-548aj-5p, hsa-miR-4755-3p, hsa-miR-6722-5p, hsa-miR-4772-3p,
hsa-miR-4306, hsa-miR-4699-3p, hsa-miR-6875-5p, hsa-miR-15a-5p, hsa-miR-4795-5p, hsa-miR-20b-5p, hsa-miR-411-3p, hsa-miR-5692c, hsa-miR-31-5p, hsa-miR-520c-3p, hsa-miR-4465, hsa-miR-7703, hsa-miR-146a-3p, hsa-miR-5193, hsa-miR-545-3p, hsa-miR-138-5p, hsa-miR-6891-5p, hsa-miR-378h, hsa-miR-127-5p, hsa-miR-2682-3p, hsa-miR-106a-3p, hsa-miR-548aj-3p, hsa-miR-6794-5p, hsa-miR-4779, hsa-miR-30c-5p,
hsa-miR-548ae-3p, hsa-miR-190a-3p, hsa-miR-6758-3p, hsa-miR-5699-5p, hsa-miR-3617-5p, hsa-miR-378j, hsa-miR-7849-3p, hsa-miR-3691-3p, hsa-miR-4762-5p, hsa-miR-337-3p, hsa-miR-4695-5p, hsa-miR-181b-5p, hsa-miR-3605-5p, hsa-miR-6878-5p, hsa-miR-3178, hsa-miR-664b-3p, hsa-miR-4266, hsa-miR-582-5p, hsa-miR-550a-5p, hsa-miR-1251-3p, hsa-miR-7151-3p, hsa-miR-1255a, hsa-miR-512-3p, hsa-miR-6792-5p, hsa-miR-1-5p,
hsa-miR-4423-5p, hsa-miR-21-5p, hsa-miR-515-5p, hsa-miR-758-3p, hsa-miR-185-5p, hsa-miR-494-3p, hsa-miR-433-5p, hsa-miR-4328, hsa-miR-3679-5p, hsa-let-7e-5p, hsa-miR-105-5p, hsa-miR-6133, hsa-miR-4705

microRNA set: positive regulation of G1/S transition of mitotic cell cycle (GO:1900087)
